# FLUORANTHENE

Organism: Homo sapiens
Source: DSigDB
Evidence: PubChem bioassay activity

Targets (3):
- ESR1 (estrogen receptor 1): Potency 44.0794 uM; Ratio Potency (uM) 49.4499 uM; Potency 54.4827 uM
- NFE2L2 (NFE2 like bZIP transcription factor 2): Potency 30.6379 uM
- NR0B1 (nuclear receptor subfamily 0 group B member 1)
